Gene list: protein localization to synapse (GO:0035418)
Species: Caenorhabditis elegans
Database: WormEnrichr library GO Biological Process 2018
Set type: genes annotated to a Gene Ontology biological process

Genes (20):
- let-413 (PDZ domain-containing protein;Protein Scribble homolog let-413)
- inpp-1 (Inositol polyphosphate-related phosphatase domain-containing protein)
- ttx-7 (Inositol monophosphatase ttx-7)
- calf-1 (CAlcium channel Localization Factor)
- nid-1 (Nidogen)
- rme-8 (J domain-containing protein)
- egl-8 (1-phosphatidylinositol 4,5-bisphosphate phosphodiesterase;1-phosphatidylinositol 4,5-bisphosphate phosphodiesterase beta egl-8;Phosphoinositide phospholipase C)
- aex-1 (C2 domain-containing protein aex-1)
- vps-35 (Vacuolar protein sorting-associated protein 35)
- syg-2 (Nephrin;Synaptogenesis protein syg-2)
- ptp-3 (Tyrosine-protein phosphatase Lar-like;protein-tyrosine-phosphatase)
- snx-1 (PX domain-containing protein)
- cle-1 (Collagen alpha-1(XVIII) chain;Endostatin domain-containing protein;Fibronectin type-III domain-containing protein)
- unc-36 (Voltage-dependent calcium channel unc-36)
- aex-5 (Endoprotease aex-5)
- vps-4 (vesicle-fusing ATPase)
- strd-1 (STE20-related kinase adapter protein strd-1)
- rab-6.2 (Ras-related protein rab-6.2)
- unc-26 (Synaptojanin)
- unc-11 (Phosphatidylinositol-binding clathrin assembly protein unc-11)
